# 3-chloroallyl aldehyde dehydrogenase activity

Organism: Sus scrofa
Source: Gene Ontology annotations
Aspect: molecular function
Evidence codes: IBA biological aspect of ancestor

Catalysis of the reaction: 3-chloroallyl aldehyde + H2O = 2 H+ + 2 e- + 3-chloroacrylic acid.

Genes annotated directly (2):
- ALDH3A1 (aldehyde dehydrogenase 3 family member A1): enables, IBA
- ALDH3A2 (aldehyde dehydrogenase 3 family member A2): enables, IBA

Identifier: GO:0004028
Parent terms: is a oxidoreductase activity, acting on the aldehyde or oxo group of donors, NAD or NADP as acceptor
